regulation of hydrogen peroxide metabolic process
Homo sapiens, Gene Ontology annotations

Any process that modulates the frequency, rate or extent of the chemical reactions and pathways involving hydrogen peroxide.

Identifier: GO:0010310
Synonyms: regulation of hydrogen peroxide metabolism
Parent terms: is a regulation of reactive oxygen species metabolic process
Regulates: regulates hydrogen peroxide metabolic process
Child terms with annotated genes: negative regulation of hydrogen peroxide metabolic process (6); regulation of hydrogen peroxide biosynthetic process (7); regulation of hydrogen peroxide catabolic process (3)
Aspect: biological process
Evidence codes: IBA biological aspect of ancestor; IEA electronic annotation; IMP mutant phenotype; TAS traceable author statement

Genes annotated directly (5):
- NOXO1 (NADPH oxidase organizer 1): involved in, TAS PMID:16636067
- RAC2 (Rac family small GTPase 2): involved in, TAS PMID:16636067
- NOXA1 (NADPH oxidase activator 1): involved in, IMP PMID:16636067; IBA
- RAC1 (Rac family small GTPase 1): involved in, TAS PMID:16636067
- PINK1 (PTEN induced kinase 1): involved in, IEA

Further genes annotated to more specific terms (11):
DUOXA1, DUOXA2, FYN, HDAC6, HP, MPV17L, MT3, SNCA, SOD2, STAT3, ZNF205
